Organism: Homo sapiens
Source: miEAA, NPInter mature

microRNAs (17):
- hsa-miR-1257
- hsa-miR-27b-3p
- hsa-miR-130b-3p
- hsa-miR-379-3p
- hsa-miR-495-3p
- hsa-miR-411-3p
- hsa-miR-27a-3p
- hsa-miR-5688
- hsa-miR-216a-3p
- hsa-miR-30b-3p
- hsa-miR-128-3p
- hsa-miR-599
- hsa-miR-30c-1-3p
- hsa-miR-218-1-3p
- hsa-miR-30e-3p
- hsa-miR-155-3p
- hsa-miR-3681-3p

microRNA set: YPEL2
